Organism: Canis lupus familiaris
Source: Gene Ontology annotations
Aspect: cellular component
Evidence codes: IEA electronic annotation

Genes annotated directly (1):
- NIPBL: part of, IEA

GO term: SMC loading complex
A protein complex required for the loading of a structural maintenance of chromosome (SMC) complex, such as cohesin, condensin or SMC5/SMC6, onto DNA. Appears to be eukaryotically conserved.
Identifier: GO:0032116
Parent terms: is a nuclear protein-containing complex
Child terms with annotated genes: Scc2-Scc4 cohesin loading complex (1)
